# CXXC1 (CXXC finger protein 1)

Organism: Homo sapiens
Source: ChEA3 tissue library, brain
Content: genes co-expressed with the factor in samples of this tissue

Co-expressed genes (300):
SNRNP70, ACAP3, ATN1, PDIA2, INTS1, ABTB1, MAPK8IP3, PKD1, CIC, ANAPC2, LENG8, RGS11, ACADVL, KLC2, PKD1P1, APLP1, TMEM259, FKBP8, RUSF1, GRK2, MINK1, SUN2, IGSF8, WBP2, KIFC2,
NISCH, BSG, GRINA, NUMA1, ZER1, GDI1, MCF2L, SCAF1, GGT7, PNPLA6, PRRC2A, SLC22A17, P4HTM, DAB2IP, BIN1, PHF1, NPIPA1, ABCA2, TUBB4A, DNAJB2, SLC9A3, TUBGCP6, MTSS2, TNK2, RP11-958N24.1,
DPP7, PLCH2, CHRD, SBF1, TLE2, MGRN1, MAN2C1, PLEKHG5, RP11-1212A22.1, PPFIA4, DMPK, MIB2, RHBDL1, ADAM11, HID1, APBB1, IDUA, TBC1D9B, NAPA, PPP2R5B, ARHGAP23, AC138969.4, DENND4B, BTBD2, NPDC1,
NCOR2, FBXW5, IRF2BP1, SH3GLB2, NFIX, PIP5K1C, ABCA3, MAST1, TLE5, OGFR, CLIP2, MLLT6, RALGDS, GNAS, CDK18, CHERP, RP11-5A19.5, PRRT2, NLGN2, ARAP1, LMTK3, CTSF, PSAP, PLXNB3, MLF2,
RPS6KA4, ABCC8, MEGF8, CD81, SSH3, RP11-295K3.1, NEURL4, ADGRL1, CLSTN3, PLXNB1, TNXB, RUSC2, TESK1, HDAC10, CADM4, SRCIN1, NRXN2, SKI, UNC5A, USF2, ACTR1B, PHLDB1, EEF1A2, CRYAB, TMEM94,
KCNC3, ARFGAP1, AGAP3, AP2A1, BRSK1, CAMTA2, ARHGEF17, RAB11FIP3, NUCB1, CALCOCO1, TMEM59L, GPR162, PER1, PRR36, PRKCSH, CNTNAP1, IQSEC3, WNK2, CLIP3, EVI5L, GSK3A, SPTBN4, PTGDS, ASIC3, SIN3B,
ATP6AP1, TPCN1, TMEM151B, AJM1, CEP170B, SGSM2, HPCAL1, YPEL3, ARHGEF2, DGKZ, TBC1D17, NRBP2, PPP1R12C, ACO2, FAM131B, PPFIA3, CENPT, HIP1R, SLC8A2, TAOK2, HR, ADORA1, CRTC1, MADD, MAPK8IP1,
TOM1L2, MAPKBP1, CTSD, TMEM132A, ARHGEF25, GABRD, SCRT1, DTX3, RTEL1-TNFRSF6B, CCDC78, RP5-1187M17.10, GRIN1, ADGRB2, ROGDI, STMN3, GRIN2C, AP1G2, SREBF2, MAPK8IP2, CLPTM1, PLK5, KNDC1, ITPK1, SLC6A7, ARHGAP33,
SEPTIN5, PPP6R1, KCNC1, SAMD14, SNCB, ATP6V0E2, CLSTN1, RHOT2, POLR2A, RAP1GAP, RIPOR1, ZC3H7B, ITM2C, SCAMP5, KIF1A, TNFSF12, NDRG1, LMTK1, CBX7, SHISA4, MTCL2, DNM1, LGI3, KLHDC3, TNS2,
GPRC5B, TRIM3, REEP2, MAP3K10, SLC22A31, VWA5B2, ZNF358, MICAL2, SCN1B, MICAL3, PLXNB2, ARHGDIA, TSC22D4, HDAC5, LRRC4B, HAPLN2, ABHD8, GOLGA7B, MYRF, PDZD4, PLEKHB1, TMEM240, UBALD1, ATXN2L, KCNT1,
MAPRE3, NR1D1, CTIF, PRRT1, CDC42EP1, PLEC, BEGAIN, ATP1A3, MAZ, XAB2, GPAA1, AP2M1, RHOB, STXBP1, TNPO2, HGS, USP20, SEPTIN4, RNF112, FAIM2, GIT1, PTPA, ZMIZ2, CC2D1A, ALDOC,
GAS2L1, ZFYVE28, HCN2, THRA, SEMA3G, ATP13A2, BOK, ENO2, PRR12, GPC1, PLEKHM2, NOXA1, ATG2A, PLD3, DCTN1, KAT2A, BRSK2, GIGYF1, FZR1, CACNG7, SYNGR1, INF2, CAMKK2, SPEG, MYO15B
